hsa-miR-185-5p
Homo sapiens, Harmonizome dataset MiRTarBase microRNA Targets

Link: http://mirtarbase.mbc.nctu.edu.tw/php/detail.php?mirtid=MIRT004036
Set type: microRNA
Association: target gene-microRNA associations from low-throughput or high-throughput microRNA targeting studies
Measurement: association by data aggregation

Genes (88):
AADACL3, ACTN4, AGO1, AHCYL2, AKT1, AKT1S1, ANKHD1, AP3M1, APEX1, AR, ARL16, ARL9, ASH1L, ATP5MC2, CACHD1, CAMKK2, CANX, CCNE1, CDC42, CDK6, CENPU, COPB1, CORO2B, CTTN, CYFIP1,
DAZAP1, DENND2A, DIAPH1, DNAJC8, DNMT1, ECPAS, EEF1A1, EEF2, EIF4H, EMC10, EPAS1, FASTK, FRMPD4, GCN1, GLB1L3, GLUD1, GLUL, GOLGA2P5, GPR108, GSTA4, HMGA2, HSP90AA1, IBTK, KITLG, LDHB,
LENG8, LUZP1, MARS1, MATR3, MED17, MPV17, MSANTD1, MSL3, NACC1, NFE2L1, NTRK3, PBX2, PDPK1, PHACTR2, PHAF1, PLEKHB2, PPP1CC, RAB1B, RAE1, RAPH1, RHOA, SCARB1, SCD, SET, SIX1,
SMG6, SMG7, SREBF1, STK35, TMEM160, TRRAP, TUBB, UBA52, UBR4, UHMK1, WDR77, WNT5B, XPO6
